TOM1 (Saccharomyces cerevisiae): relations recorded in curated interaction databases

TOM1 interacts with ABP1 (BioGRID) [PMID 27552055]; ADH1 (BioGRID) [PMID 27552055]; CCR4 (BioGRID) [PMID 29158339]; CCT2 (BioGRID) [PMID 27552055]; CCT3 (BioGRID) [PMID 27552055]; CCT4 (IntAct/BioGRID) [PMID 16429126, 27552055]; CCT5 (BioGRID) [PMID 27552055]; CCT6 (IntAct/BioGRID) [PMID 16429126, 27552055]; CCT7 (BioGRID) [PMID 27552055]; CCT8 (BioGRID) [PMID 27552055]; CDC6 (BioGRID) [PMID 23129771]; CHC1 (BioGRID) [PMID 27552055]; CMD1 (BioGRID) [PMID 27552055]; DEF1 (BioGRID) [PMID 27552055]; ECM1 (BioGRID) [PMID 27552055]; EMG1 (BioGRID) [PMID 27552055]; ENO1 (BioGRID) [PMID 27552055]; ENO2 (BioGRID) [PMID 27552055]; ESS1 (IntAct/BioGRID) [PMID 11805837]; FAS1 (IntAct/BioGRID) [PMID 16429126, 27552055]; FPR1 (BioGRID) [PMID 27552055]; FPR3 (BioGRID) [PMID 27552055]; GAR1 (BioGRID) [PMID 27552055]; GAS1 (BioGRID) [PMID 27552055]; GBP2 (BioGRID) [PMID 27552055].
TOM1 interacts with GCN1 (IntAct/BioGRID) [PMID 16429126, 27552055]; GSC2 (BioGRID) [PMID 27552055]; GUK1 (BioGRID) [PMID 27552055]; HAS1 (BioGRID) [PMID 27552055]; IMD3 (BioGRID) [PMID 27552055]; IMD4 (BioGRID) [PMID 27552055]; KRI1 (BioGRID) [PMID 27552055]; KRR1 (IntAct/BioGRID) [PMID 11027267]; LAG2 (IntAct/BioGRID) [PMID 16554755]; LEU1 (BioGRID) [PMID 27552055]; LRP1 (BioGRID) [PMID 27552055]; LSG1 (BioGRID) [PMID 27552055]; LSP1 (BioGRID) [PMID 27552055]; MDN1 (IntAct) [PMID 16429126]; MLC1 (IntAct/BioGRID) [PMID 16554755, 27552055]; MRT4 (BioGRID) [PMID 27552055]; MRX4 (BioGRID) [PMID 27552055]; NAB2 (BioGRID) [PMID 19840948]; NHP2 (BioGRID) [PMID 27552055]; NOP10 (BioGRID) [PMID 27552055]; NOP16 (BioGRID) [PMID 27552055]; NOP2 (BioGRID) [PMID 27552055]; NOP56 (BioGRID) [PMID 27552055]; NOP58 (BioGRID) [PMID 27552055]; NRP1 (BioGRID) [PMID 27552055].
TOM1 interacts with NUS1 (BioGRID) [PMID 27552055]; OLA1 (BioGRID) [PMID 27552055]; PAB1 (BioGRID) [PMID 27552055]; PDB1 (BioGRID) [PMID 27552055]; PDX1 (BioGRID) [PMID 27552055]; PGK1 (BioGRID) [PMID 27552055]; PGM2 (BioGRID) [PMID 27552055]; PHB2 (BioGRID) [PMID 27552055]; PRB1 (BioGRID) [PMID 27552055]; RAD53 (BioGRID) [PMID 19578373]; RNR1 (IntAct) [PMID 16429126]; RPF2 (BioGRID) [PMID 27552055]; RPL10 (BioGRID) [PMID 27552055]; RPL13A (BioGRID) [PMID 27552055]; RPL18A (IntAct/BioGRID) [PMID 16429126, 27552055]; RPL23A (BioGRID) [PMID 27552055]; RPL27A (BioGRID) [PMID 27552055]; RPL28 (BioGRID) [PMID 27552055]; RPL3 (BioGRID) [PMID 27552055]; RPL30 (IntAct/BioGRID) [PMID 16429126, 27552055]; RPL32 (BioGRID) [PMID 27552055]; RPL35A (BioGRID) [PMID 27552055]; RPL36A (BioGRID) [PMID 27552055]; RPL37A (BioGRID) [PMID 27552055]; RPL38 (BioGRID) [PMID 27552055].
TOM1 interacts with RPL39 (BioGRID) [PMID 27552055]; RPL5 (BioGRID) [PMID 27552055]; RPL7A (BioGRID) [PMID 27552055]; RPN1 (IntAct/BioGRID) [PMID 16429126, 27552055]; RPN2 (IntAct/BioGRID) [PMID 16429126, 27552055]; RPS12 (BioGRID) [PMID 27552055]; RPS13 (BioGRID) [PMID 27552055]; RPS15 (BioGRID) [PMID 27552055]; RPS17A (BioGRID) [PMID 27552055]; RPS2 (BioGRID) [PMID 27552055]; RPS20 (BioGRID) [PMID 27552055]; RPS27A (BioGRID) [PMID 27552055]; RPS3 (IntAct/BioGRID) [PMID 16429126, 27552055]; RPS5 (IntAct/BioGRID) [PMID 16429126, 27552055]; RRP1 (BioGRID) [PMID 27552055]; RRP9 (BioGRID) [PMID 27552055]; RTN1 (BioGRID) [PMID 27552055]; SEM1 (BioGRID) [PMID 27552055]; SKP1 (BioGRID) [PMID 27552055]; SND1 (BioGRID) [PMID 27552055]; SNU13 (BioGRID) [PMID 27552055]; SOD1 (BioGRID) [PMID 27552055]; SSA1 (IntAct/BioGRID) [PMID 19536198, 27552055]; SSA2 (IntAct/BioGRID) [PMID 19536198, 27552055]; STP1 (IntAct/BioGRID) [PMID 16554755].
TOM1 interacts with TAL1 (BioGRID) [PMID 27552055]; TIF1 (BioGRID) [PMID 27552055]; TPI1 (BioGRID) [PMID 27552055]; TPM1 (BioGRID) [PMID 27552055]; TRA1 (BioGRID) [PMID 27552055]; TRM1 (BioGRID) [PMID 27552055]; TRR1 (BioGRID) [PMID 27552055]; USO1 (BioGRID) [PMID 27552055]; UTP18 (BioGRID) [PMID 27552055]; UTP4 (BioGRID) [PMID 27552055]; WBP1 (BioGRID) [PMID 27552055]; XRN1 (BioGRID) [PMID 27552055].